# tRNA-dihydrouridine20 synthase activity

Organism: Aspergillus nidulans FGSC A4
Source: Gene Ontology annotations
Aspect: molecular function
Evidence codes: IEA electronic annotation

Catalysis of the reaction: a 5,6-dihydrouracil20 in tRNA + NAD(P) = H+ + a uracil20 in tRNA + NAD(P)H.

Genes annotated directly (1):
- ANIA_02967 (tRNA-dihydrouridine(20) synthase (NAD(+))): enables, IEA

Identifier: GO:0102264
Parent terms: is a tRNA dihydrouridine synthase activity
